zinc ion transmembrane transporter activity
Bos taurus, Gene Ontology annotations

Enables the transfer of zinc (Zn) ions from one side of a membrane to the other.

Identifier: GO:0005385
Parent terms: is a transition metal ion transmembrane transporter activity
Child terms with annotated genes: zinc:bicarbonate symporter activity (1); zinc:proton antiporter activity (6)
Aspect: molecular function
Evidence codes: IBA biological aspect of ancestor; IEA electronic annotation; ISS sequence or structural similarity

Genes annotated directly (12):
- SLC30A1 (solute carrier family 30 member 1): enables, IBA
- SLC30A3 (solute carrier family 30 member 3): enables, IEA; IBA
- SLC30A7 (solute carrier family 30 member 7): enables, IEA; ISS; IBA
- SLC39A1 (solute carrier family 39 member 1): enables, IEA; IBA
- SLC39A11 (solute carrier family 39 member 11): enables, ISS; IBA; IEA
- SLC39A12 (solute carrier family 39 member 12): enables, ISS; IBA
- SLC39A13 (solute carrier family 39 member 13): enables, ISS; IBA; IEA
- SLC39A14 (solute carrier family 39 member 14): enables, ISS; IBA
- SLC39A3 (solute carrier family 39 member 3): enables, ISS; IBA; IEA
- SLC39A4 (solute carrier family 39 member 4): enables, ISS; IBA
- SLC39A6 (solute carrier family 39 member 6): enables, IBA
- SLC39A8 (solute carrier family 39 member 8): enables, IBA

Genes annotated directly: enables, IEA (7):
- SLC30A5 (solute carrier family 30 member 5)
- SLC30A6 (solute carrier family 30 member 6)
- SLC30A9 (solute carrier family 30 member 9)
- SLC39A5 (solute carrier family 39 member 5)
- SLC39A7 (solute carrier family 39 member 7)
- SLC39A9 (solute carrier family 39 member 9)
- TRPM7 (transient receptor potential cation channel subfamily M member 7)

Genes annotated directly: enables, IBA; IEA (5):
- SLC30A4 (solute carrier family 30 member 4)
- SLC30A2 (solute carrier family 30 member 2)
- SLC39A2 (solute carrier family 39 member 2)
- SLC30A10 (solute carrier family 30 member 10)
- SLC30A8 (solute carrier family 30 member 8)

Further genes annotated to more specific terms (1):
- SLC11A1 (solute carrier family 11 member 1)
